Organism: Homo sapiens
Source: Enrichr library Virus-Host PPI P-HIPSTer 2020
Set type: human proteins that interact, or are predicted to interact, with a virus or viral protein
Resource: http://phipster.org/

Genes (56):
- AP2A1 (adaptor related protein complex 2 subunit alpha 1)
- APP (amyloid beta precursor protein)
- ARHGEF4 (Rho guanine nucleotide exchange factor 4)
- ATM (ATM serine/threonine kinase)
- B2M (beta-2-microglobulin)
- BRCA1 (BRCA1 DNA repair associated)
- CD8A (CD8 subunit alpha)
- CDK2 (cyclin dependent kinase 2)
- CSNK2A1 (casein kinase 2 alpha 1)
- CTNNB1 (catenin beta 1)
- EGFR (epidermal growth factor receptor)
- ENO1 (enolase 1)
- EP300 (EP300 lysine acetyltransferase)
- ERBB2 (erb-b2 receptor tyrosine kinase 2)
- ERBB3 (erb-b2 receptor tyrosine kinase 3)
- EZR (ezrin)
- FN1 (fibronectin 1)
- GRB2 (growth factor receptor bound protein 2)
- GRK2 (G protein-coupled receptor kinase 2)
- HLA-A (major histocompatibility complex, class I, A)
- HSPA5 (heat shock protein family A (Hsp70) member 5)
- IGSF8 (immunoglobulin superfamily member 8)
- ITGA4 (integrin subunit alpha 4)
- KIR3DS1 (killer cell immunoglobulin like receptor, three Ig domains and short cytoplasmic tail 1)
- LGALS1 (galectin 1)
- LILRB1 (leukocyte immunoglobulin like receptor B1)
- LILRB2 (leukocyte immunoglobulin like receptor B2)
- MSN (moesin)
- NFKB1 (nuclear factor kappa B subunit 1)
- NPM1 (nucleophosmin 1)
- PIK3R1 (phosphoinositide-3-kinase regulatory subunit 1)
- PSMB6 (proteasome 20S subunit beta 6)
- PSMB9 (proteasome 20S subunit beta 9)
- RELA (RELA proto-oncogene, NF-kB subunit)
- SFN (stratifin)
- SQSTM1 (sequestosome 1)
- SRC (SRC proto-oncogene, non-receptor tyrosine kinase)
- STAT1 (signal transducer and activator of transcription 1)
- STAT3 (signal transducer and activator of transcription 3)
- SUMO1 (small ubiquitin like modifier 1)
- SUMO2 (small ubiquitin like modifier 2)
- TARS1 (threonyl-tRNA synthetase 1)
- TERF1 (telomeric repeat binding factor 1)
- TERF2 (telomeric repeat binding factor 2)
- THBS1 (thrombospondin 1)
- TRIB3 (tribbles pseudokinase 3)
- TRIM21 (tripartite motif containing 21)
- UBC (ubiquitin C)
- UBD (ubiquitin like modifier D)
- VCAM1 (vascular cell adhesion molecule 1)
- YWHAB (tyrosine 3-monooxygenase/tryptophan 5-monooxygenase activation protein beta)
- YWHAE (tyrosine 3-monooxygenase/tryptophan 5-monooxygenase activation protein epsilon)
- YWHAG (tyrosine 3-monooxygenase/tryptophan 5-monooxygenase activation protein gamma)
- YWHAH (tyrosine 3-monooxygenase/tryptophan 5-monooxygenase activation protein eta)
- YWHAQ (tyrosine 3-monooxygenase/tryptophan 5-monooxygenase activation protein theta)
- YWHAZ (tyrosine 3-monooxygenase/tryptophan 5-monooxygenase activation protein zeta)

Gene set: Norovirus Hu/GII-4/CGMH05/2006/TW major viral capsid protein (gene: VP1)
